GO term: multi-pass transmembrane protein insertion into ER membrane
Species: Macaca mulatta
Database: Gene Ontology annotations
Description: A process of protein insertion of multi-pass membrane proteins into the endoplasmic reticulum (ER) membrane. Insertion of multi-pass membrane proteins is mediated by the multi-pass translocon complex and takes place following membrane insertion of the first few transmembrane segments of proteins by the SEC61 complex to promote insertion of subsequent transmembrane regions.
Identifier: GO:0160063
Parent terms: is a protein insertion into ER membrane
Aspect: biological process
Evidence codes: IBA biological aspect of ancestor; IEA electronic annotation

Genes annotated directly (1):
- CCDC47 (coiled-coil domain containing 47): involved in, IBA; IEA

Genes annotated directly: involved in, IEA (4):
LOC714226, NCLN, TMCO1, TMEM147
